Organism: Mus musculus
Source: miEAA, miRBase Seed family mature

microRNAs (2):
- mmu-miR-7211-3p
- mmu-miR-8091

microRNA set: GGAGUGA
